Organism: Homo sapiens
Source: miEAA, NPInter mature

microRNAs (11):
hsa-miR-199b-3p, hsa-miR-514b-3p, hsa-miR-200b-3p, hsa-miR-200c-3p, hsa-miR-548l, hsa-miR-548u, hsa-miR-429, hsa-miR-3149, hsa-miR-1200, hsa-miR-199a-3p, hsa-miR-514a-3p

microRNA set: ZNF614
